EGR2 (early growth response 2) (part 1 of 7)
Homo sapiens, UniBind robust binding sites

Method: ChIP-seq peaks with a well-placed motif match, within 1000 bases of a transcription start site; from most of the collection's experiments

Genes with a site, most supported first (20316):
MTCO3P12 MTATP8P1 MTATP6P1 LINC01409 ENSG00000291215 ENSG00000225880 LINC01128 ENSG00000230021 ENSG00000272438 AL645608.2 SAMD11 KLHL17 ISG15 HES4 AL645608.1 C1orf159 LINC01342 MIR429 AL390719.2 SDF4 B3GALT6 UBE2J2 ACAP3 PUSL1 INTS11
CPTP TAS1R3 CCNL2 MRPL20-AS1 VWA1 ATAD3B ATAD3A MIB2 AL691432.2 CDK11B FO704657.1 SLC35E2B CDK11A ENSG00000227775 NADK GNB1 GNB1-DT TMEM52 FAAP20 AL590822.1 LOC124903824 MORN1 RER1 PEX10 PLCH2
AL139246.1 AL139246.4 PANK4 ENSG00000225931 PRXL2B MMEL1 TTC34 PRDM16 AL590438.1 ENSG00000287828 MEGF6 WRAP73 TP73 GFOD3P SMIM1 LRRC47 C1orf174 LINC01134 AL805961.1 MIR4689 KCNAB2 NPHP4 RPL22 RNF207 ENSG00000226944
ICMT ICMT-DT ACOT7 AL031848.2 HES2 ESPN MIR4252 PLEKHG5 ZBTB48 KLHL21 PHF13 DNAJC11 CAMTA1 ENSG00000237436 ENSG00000237728 VAMP3 PER3 ENSG00000270330 PARK7 ERRFI1 ENSG00000238290 SLC45A1 RERE GPR157 MIR34A
MIR34AHG LNCTAM34A H6PD SPSB1 BX323043.1 PIK3CD PIK3CD-AS2 CLSTN1 CTNNBIP1 LZIC NMNAT1 AL357140.2 UBE4B KIF1B PGD CENPS CENPS-CORT AL139424.1 DFFA CASZ1 TARDBP MTCYBP45 DISP3 FBXO2 FBXO44
FBXO6 MAD2L2 DRAXIN AGTRAP C1orf167 MTHFR NPPB RNU5E-4P KIAA2013 PLOD1 MFN2 AL096840.2 MIIP RN7SL649P TNFRSF8 MIR4632 SNORA59A LINC02766 LOC107984918 PDPN PRDM2 KAZN KAZN-AS1 TMEM51 TMEM51-AS1
FHAD1 EFHD2 LOC124903852 CASP9 DDI2 AL121992.2 TMEM82 ZBTB17 HSPB7 FAM131C ENSG00000227959 CPLANE2 FBXO42 SZRD1 CROCCP3 NBPF1 CROCCP2 CROCC ENSG00000286898 ATP13A2 ENSG00000288636 SDHB RCC2 ENSG00000290096 ARHGEF10L
ACTL8 AL357509.1 IGSF21 ENSG00000280222 MIR4695 UBR4 EMC1-AS1 MRTO4 EMC1 SLC66A1 AKR7A2 CAPZB MICOS10 ENSG00000158747 MICOS10-DT ENSG00000270136 HTR6 TMCO4 LOC124903871 CAMK2N1 FAM43B CDA PINK1 MIR6084 SH2D5
AL663074.1 HP1BP3 RNU7-200P EIF4G3 AL031005.2 ECE1 ALPL LINC02596 RAP1GAP USP48 HSPG2 ENSG00000283234 LINC00339 LINC01635 ENSG00000289694 CDC42 ENSG00000285752 MIR4418 ZBTB40 EPHA8 C1QB EPHB2 KDM1A TEX46 HTR1D
ENSG00000215381 HNRNPR ASAP3 ELOA LYPLA2 GALE HMGCL FUCA1 PNRC2 SRSF10 MYOM3 IFNLR1 STPG1 RCAN3 RPL26P8 SRRM1 AL445648.1 CLIC4 RUNX3 AL445471.2 MIR4425 RSRP1 AL031432.3 MACO1 MAN1C1
MTFR1L AL020996.1 AUNIP AL033528.2 PAQR7 STMN1 MIR3917 PAFAH2 PDIK1L FAM110D CATSPER4 ENSG00000278572 CEP85 SH3BGRL3 UBXN11 CD52 DHDDS HMGN2 RPS6KA1 MIR1976 ENSG00000289452 ARID1A PIGV SFN ENSG00000289554
GPATCH3 NUDC TRNP1 SLC9A1 WDTC1 ENSG00000224311 TMEM222 GPR3 WASF2 FGR ENSG00000233975 FAM76A AL020997.5 STX12 AL020997.2 THEMIS2 RPA2 XKR8 AL512288.1 DNAJC8 ATP5IF1 ENSG00000290123 SESN2 MED18 PHACTR4
ENSG00000279443 TRNAU1AP SNHG12 TAF12 AL360012.1 RNU11 YTHDF2 ENSG00000289291 OPRD1 TMEM200B SRSF4 MECR PTPRU LINC01648 MATN1-AS1 AL137857.1 SNRNP40 ZCCHC17 AL451070.1 FABP3 PEF1 ENSG00000235790 AC114488.3 ADGRB2 AL354919.2
SPOCD1 AL354919.1 PTP4A2 LOC128031832 KHDRBS1 TMEM39B AL445248.1 TXLNA IQCC ENSG00000224066 EIF3I TMEM234 HDAC1 AL109945.1 BSDC1 ZBTB8A RBBP4 TSLIG1 SYNC AC114489.1 NHSL3 S100PBP YARS1 FNDC5 TMEM54
RNF19B ENSG00000278966 AK2 AZIN2 TRIM62 AL662907.3 PHC2 ENSG00000233246 ZSCAN20 CSMD2 GJB4 SMIM12 DLGAP3 ZMYM6 ZMYM1 ENSG00000271741 NCDN KIAA0319L TFAP2E-AS1 C1orf216 CLSPN AGO1 AGO3 AL139286.2 ADPRS
MAP7D1 THRAP3 MNMIP1 STK40 RNU4-27P MRPS15 GRIK3 AL353604.1 MIR6732 MEAF6 SNIP1 DNALI1 ENSG00000237749 GNL2 AL513220.1 RSPO1 CDCA8 EPHA10 ENSG00000214141 MANEAL INPP5B UTP11 POU3F1 MIR3659HG AL354702.2
RRAGC RRAGC-DT MYCBP MACF1 PPIEL PABPC4 HEYL NT5C1A HPCAL4 ENSG00000289711 PPIE BMP8B LOC101929536 LINC02811 MFSD2A CAP1 RLF ZMPSTE24 ENSG00000259943 COL9A2 SMAP2 ZFP69B ZFP69B-DT ZFP69 EXO5
ENSG00000238287 RIMS3 NFYC ENSG00000272145 KCNQ4 AC119677.1 CTPS1 SLFNL1-AS1 SCMH1 SCMH1-DT AC093151.8 ENSG00000204060 HIVEP3 ENSG00000287587 RIMKLA ZMYND12 PPCS PPIH YBX1 ENSG00000285728 CLDN19 P3H1 C1orf50 ENSG00000283580 ZNF691
ZNF691-DT ENSG00000233708 SLC2A1 SLC2A1-DT EBNA1BP2 CFAP57 MIR6733 C1orf210 AL139289.3 ELOVL1 ENSG00000288772 MED8 SZT2 HYI HYI-AS1 ENSG00000236200 ST3GAL3 ARTN IPO13 ENSG00000288573 B4GALT2 CCDC24 SLC6A9 LOC107984948 DMAP1
ERI3 RNF220 MIR5584 RNU5F-1 RNU5D-1 KIF2C RPS8 SNORD46 AL592166.1 SNORD55 PLK3 DYNLT4 BTBD19 ENSG00000290041 PTCH2 UROD ZSWIM5 LINC01144 TOE1 MUTYH TESK2 ENSG00000288208 PRDX1 AKR1A1 NASP
ENSG00000289407 GPBP1L1 KLHL27 MAST2 PIK3R3 POMGNT1 LURAP1 NSUN4 FAAH ENSG00000291138 DMBX1 TMEM275 MKNK1 MOB3C EFCAB14 CYP4X1 LINC00853 ENSG00000225506 PDZK1IP1 AL135960.1 STIL CMPK1 ENSG00000225762 FOXE3 TRABD2B
ENSG00000226133 SPATA6 BEND5 AGBL4 DMRTA2 AL049637.2 CDKN2C FAF1 ENSG00000290102 MIR6500 RNF11 TTC39A EPS15 EPS15-AS1 SLC25A6P3 OSBPL9 NRDC BTF3L4 ZFYVE9 CC2D1B AL513218.2 TUT4 COA7 ZYG11B SCP2
ENSG00000264834 AL445183.1 CZIB CZIB-DT LRP8 ENSG00000225675 ENSG00000226938 GLIS1 YIPF1 LRRC42 TCEANC2 TMEM59 MIR4781 AL357673.2 MRPL37 CYB5R5 SSBP3 PARS2 ENSG00000237453 TTC22 CIMAP2 DHCR24 AC096536.2 BSND PCSK9
USP24 PLPP3 PRKAA2 OMA1 AL035411.3 MYSM1 LOC101926907 ENSG00000290013 LINC02777 FGGY HSD52 HOOK1 CYP2J2 LINC01748 NFIA-AS2 NFIA AC099791.3 AC099791.4 PATJ ENSG00000271200 USP1 DOCK7 DOCK7-DT ATG4C LINC00466
FOXD3 FOXD3-AS1 ITGB3BP EFCAB7 PGM1 ROR1-AS1 CACHD1 RAVER2 JAK1 LINC01359 MIR101-1 MIR3671 ENSG00000288804 AK4 DNAJC6 LEPR LEPROT PDE4B DNAI4 MIER1 ENSG00000289394 SLC35D1 IL12RB2 SERBP1 GADD45A
GNG12 GNG12-AS1 WLS LRRC7 SRSF11 AL353771.1 ANKRD13C ANKRD13C-DT PTGER3 ENSG00000235079 ZRANB2 ZRANB2-DT NEGR1 AL513166.1 LRRIQ3 FPGT FPGT-TNNI3K ACADM ENSG00000230863 MSH4 AK5 ENSG00000233099 ZZZ3 MIGA1 RNA5SP21
NEXN NEXN-AS1 AL138799.2 TTLL7 PRKACB ENSG00000271576 ENSG00000213540 SAMD13 ENSG00000249237 SPATA1 GNG5 CTBS ENSG00000284882 SSX2IP LPAR3 MCOLN2 MCOLN3 SYDE2 C1orf52 BCL10 ENSG00000223653 DDAH1 AC092807.3 ZNHIT6 COL24A1
ODF2L SH3GLB1 CLCA4-AS1 HS2ST1 SELENOF AL121989.1 LMO4 PKN2 PKN2-AS1 GTF2B KYAT3 RBMXL1 GBP3 LRRC8B AL596214.1 LRRC8C LRRC8C-DT ENSG00000271949 LRRC8D ZNF326 ENSG00000228175 BARHL2 ENSG00000225446 LINC02609 ZNF644
HFM1 CDC7 TGFBR3 BTBD8 GFI1 EVI5 DIPK1A ENSG00000289544 MTF2 TMED5 CCDC18 DR1 ENSG00000223745 FNBP1L ENSG00000224093 BCAR3 AL049796.1 GCLM ARHGAP29 ARHGAP29-AS1 ABCD3 AC118469.2 F3 ENSG00000288736 SLC44A3-AS1
SLC44A3 CNN3 ENSG00000235501 TLCD4 RWDD3 RWDD3-DT PTBP2 DPYD AC104453.1 PLPPR5 PLPPR5-AS1 PLPPR4 SLC35A3 AC118553.1 ENSG00000283761 SLC71A1 ENSG00000288826 TRMT13 SASS6 CDC14A GPR88 AC099670.3 EXTL2 SLC30A7 AC104506.1
S1PR1 PRMT6 NTNG1 EEIG2 PRPF38B ENSG00000290126 STXBP3 GPSM2 WDR47 TAF13 TMEM167B TMEM167B-DT AL356488.2 SCARNA2 ELAPOR1 CFAP276 SARS1 PSRC1 MYBPHL SORT1 PSMA5 SYPL2 ATXN7L2 CYB561D1 AMIGO1
AMPD2 GNAT2 GSTM3 AL450468.2 CSF1 AHCYL1 STRIP1 LOC105378895 AL160006.1 SLC6A17 KCNC4 RBM15 RBM15-AS1 SLC16A4 LAMTOR5 LAMTOR5-AS1 ENSG00000283999 KCNA2 KCNA3 LRIF1 AL360270.3 CEPT1 DRAM2 RAP1A INKA2
LOC101928718 DDX20 KCND3 CTTNBP2NL ST7L CAPZA1 MOV10 PPM1J ENSG00000261595 TAFA3 ENSG00000226419 LRIG2 LRIG2-DT MAGI3 PHTF1 RSBN1 AL137856.1 DCLRE1B AP4B1 HIPK1 HIPK1-AS1 OLFML3 TRIM33 DENND2C NRAS
VANGL1 NHLH2 SLC22A15 ATP1A1 ATP1A1-AS1 AL390066.2 CD58 PTGFRN AL157904.1 TTF2 CD101-AS1 TRIM45 MAN1A2 TENT5C TENT5C-DT SPAG17 LOC105378930 HMGCS2 NOTCH2 SRGAP2C RUMY2 EMBP1 AL592494.2 RNVU1-23 RNVU1-15
LINC01145 NBPF20 GPHRA NBPF25P PDZK1 POLR3C RNF115 NUDT17 PIAS3 PEX11B GNRHR2 LIX1L-AS1 RBM8A ENSG00000280778 ENSG00000289565 LOC124904613 NBPF12 RNVU1-8 PRKAB2 ENSG00000180867 AC242426.2 FMO5 BCL9 ACP6 GJA5
NBPF11 RNVU1-1 RNVU1-3 ENSG00000274020 ENSG00000285062 NOTCH2NLB PDE4DIP AC242842.1 ENSG00000284964 LINC00869 ENSG00000206828 LOC124904411 H2AC20 H2BC21 OTUD7B VPS45 ENSG00000285184 PLEKHO1 ANP32E APH1A C1orf54 CIART ENSG00000289041 PRPF3 RPRD2
TARS2 ECM1 FALEC ADAMTSL4 MIR4257 ENSG00000203804 ENSG00000289457 MCL1 ENSA LOC112268239 ARNT CTXND2 SETDB1 CERS2 ANXA9 CDC42SE1 MLLT11 GABPB2 SEMA6C VPS72 PSMD4 ZNF687 ZNF687-AS1 PI4KB AL391069.3
RFX5 RFX5-AS1 POGZ CGN SNX27 AL391335.1 RIIAD1 CELF3 TDRKH TDRKH-AS1 S100A10 S100A11 LCE1C S100A5 S100A2 S100A16 S100A14 S100A1 S100A13 CHTOP ENSG00000271853 AL162258.2 SNAPIN ILF2 NPR1
INTS3 SLC27A3 ENSG00000231827 LOC343052 GATAD2B LOC101928059 DENND4B ENSG00000289935 CRTC2 SLC39A1 AL358472.4 JTB JTB-DT RAB13 ENSG00000285641 RPS27 TPM3 CFAP141 UBAP2L LTAP1 HAX1 ATP8B2 IL6R IL6R-AS1 UBE2Q1
CHRNB2 LOC107985206 ADAR PMVK AL451085.1 PYGO2 ENSG00000271380 SHC1 FLAD1 LENEP ZBTB7B ADAM15 EFNA4 EFNA4-EFNA3 EFNA3 SLC50A1 DPM3 KRTCAP2 THBS3 MTX1 GBA1 CLK2 HCN3 RUSC1 RUSC1-AS1
ASH1L MSTO1 ASH1L-AS1 AL353807.2 DAP3 YY1AP1 ENSG00000203761 GON4L SYT11 RIT1 RXFP4 ARHGEF2 ARHGEF2-AS1 UBQLN4 MEX3A LMNA SEMA4A LOC124900449 PMF1 PMF1-BGLAP TSACC CCT3 MIR9-1HG MEF2D ENSG00000289593
IQGAP3 BCAN-AS2 AL590666.3 CRABP2 METTL25B ISG20L2 MRPL24 HDGF PRCC SH2D2A NTRK1 LRRC71 ARHGEF11 ETV3L ETV3 KIRREL1 CD1D CADM3 SNHG28 LOC124904434 TAGLN2 IGSF9 PIGM KCNJ10 IGSF8
ATP1A2 PEA15 PEA15-AS1 DCAF8-DT COPA NCSTN VANGL2 SLAMF1 F11R TSTD1 ENSG00000270149 KLHDC9 PFDN2 NIT1 PPOX ENSG00000290115 B4GALT3 ADAMTS4 NDUFS2 NR1I3 SDHC ENSG00000289141 AL592295.4 AL592295.5 AL831711.1
FCGR2A FCRLA DUSP12 ATF6 ATF6-DT OLFML2B AL590408.1 NOS1AP ENSG00000285636 ENSG00000254706 UAP1 ENSG00000259788 HSD17B7 NUF2 RGS5 LOC127814295 PBX1 LRRC52 AL356441.1 MGST3 UCK2 TMCO1 FAM78B LOC112268276 POGK
TADA1 MAEL ILDR2 POU2F1 CD247 AL359962.3 CREG1 MPZL1 MPC2 DCAF6 GPR161 SFT2D2 ATP1B1 BLZF1 NME7 SLC19A2 Z99572.1 F5 FIRRM METTL18 SCYL3 PRRX1 PRRC2C VAMP4 DNM3
SUCO FASLG PRDX6 PRDX6-AS1 KLHL20 ZBTB37 GAS5 RC3H1 RC3H1-DT RABGAP1L RABGAP1L-DT CACYBP LOC105371622 MRPS14 Y_RNA KIAA0040 ENSG00000235628 COP1 ASTN1 RASAL2 RASAL2-AS1 C1orf220 ANGPTL1 FAM20B TOR3A
ABL2 AXDND1 ENSG00000227141 FAM163A TOR1AIP1 AL353708.3 CEP350 AL353708.1 QSOX1 LHX4 ENSG00000230124 XPR1 KIAA1614 STX6 AL355482.1 ENSG00000228918 GLUL ENSG00000270443 RNASEL RGS16 LINC01686 RGS8 NPL DHX9 ENSG00000287808
LAMC1 SMG7 SMG7-AS1 RGL1 ARPC5 C1orf21 C1orf21-DT EDEM3 NIBAN1 RNF2 SWT1 TRMT1L IVNS1ABP TPR ODR4 PTGS2 ENSG00000273129 RGS2 RO60 UCHL5 GLRX2 CDC73 ASPM ZBTB41 ENSG00000290127
DENND1B C1orf53 LHX9 NEK7 NR5A2 RNU6-570P ZNF281 LOC124900414 DDX59 DDX59-AS1 CAMSAP2 INAVA KIF21B AL358473.1 CACNA1S TMEM9 IGFN1 TNNT2 NAV1 AC092800.1 MIR1231 IPO9 IPO9-AS1 SHISA4 TIMM17A
RNPEP PTPN7 PTPRVP LGR6 RNU6-89P SYT2 KDM5B ENSG00000228288 AC098934.4 ACTG1P25 ENSG00000291234 KLHL12 CYB5R1 TMEM183A PPFIA4 ADORA1 ENSG00000234775 ENSG00000224671 CHI3L1 LINC01353 ENSG00000288925 ATP2B4 SNRPE LINC00303 ETNK2
GOLT1A PLEKHA6 PPP1R15B ENSG00000288934 PIK3C2B MDM4 AL512306.3 LRRN2 AC096675.1 DSTYK TMCC2 KLHDC8A LEMD1-AS1 BLACAT1 CDK18 SLC60A1 ELK4 SLC45A3 NUCKS1 RAB29 AC119673.1 SLC41A1 ENSG00000286619 SLC26A9 RAB7B
AVPR1B AVPR1B-DT AC244034.2 RASSF5 EIF2D DYRK3 DYRK3-AS1 MAPKAPK2 PFKFB2 YOD1 CR2 CD46 ENSG00000203709 CD34 AL356275.1 PLXNA2 ENSG00000224260 LAMB3 G0S2 UTP25 SYT14 SERTAD4 ENSG00000203706 HHAT RCOR3
RD3 AC105275.1 SLC30A1 NEK2 NEK2-DT DTL INTS7 LINC02608 PPP2R5A PACC1 NENF LOC105372906 AC092803.1 AC092803.4 ATF3 BATF3 NSL1 TATDN3 FLVCR1 FLVCR1-DT ENSG00000282718 VASH2 ANGEL2 RPS6KC1 PROX1-AS1
PROX1 SMYD2 KRT18P12 CENPF KCNK2 KCTD3 TGFB2 ENSG00000232480 LYPLAL1 LYPLAL1-DT SLC30A10 BPNT1 IARS2 RAB3GAP2 MARK1 C1orf115 MTARC2 MTARC1 ENSG00000286231 LOC124900455 HLX HLX-AS1 ENSG00000289142 ENSG00000238042 LINC02257
HHIPL2 MIA3 BROX AIDA TLR5 LOC124904522 SUSD4 CAPN2 TP53BP2 ENSG00000288999 SEPTIN7P13 ENSG00000291068 FBXO28 DEGS1 NVL CNIH4 WDR26 CNIH3 CNIH3-AS2 ENSG00000286719 DNAH14 ENAH SRP9 AL591895.1 TMEM63A
PYCR2 ENSG00000255835 SDE2 ENSG00000289341 H3-3A ENSG00000272562 LINC01703 ACBD3 LIN9 ENSG00000289348 PARP1 PSEN2 ENSG00000288674 COQ8A CDC42BPA ZNF678 SNAP47 JMJD4 LOC105373289 WNT9A WNT3A MRPL55 GUK1 IBA57 OBSCN-AS1
LOC124904535 TRIM11 TRIM17 H2AC25 H2BC26 RNF187 ENSG00000279306 RNA5SP18 RHOU LINC02815 RAB4A RAB4A-AS1 CCSAP RN7SKP276 ENSG00000230331 ABCB10 URB2 TAF5L GALNT2 ENSG00000224407 PGBD5 LOC124904544 COG2 C1orf198 ENSG00000223393
TTC13 ARV1 FAM89A TRIM67-AS1 GNPAT FSAF1 EGLN1 TSNAX TSNAX-DT TSNAX-DISC1 ENSG00000287856 DISC1 AL353052.1 AL353052.2 NTPCR PCNX2 ENSG00000251508 MAP3K21 AL360006.1 KCNK1 SLC35F3 LOC124904553 RPS15P2 AL355472.2 COA6
COA6-AS1 LINC01354 ENSG00000288760 ENSG00000228044 LINC01132 TOMM20 SNORA14B ARID4B GGPS1 TBCE ENSG00000230026 B3GALNT2 GNG4 LYST ENSG00000229291 GPR137B ERO1B LGALS8 LGALS8-AS1 AL359921.2 MTR CHRM3 FMN2 GREM2 RNU5F-8P
RGS7 LOC124904601 AL359764.2 FH OPN3 CHML AL133390.1 EXO1 ENSG00000288723 PLD5 LOC100420879 SDCCAG8 CEP170 AKT3 LINC02774 ZBTB18 AL590483.4 ADSS2 CATSPERE COX20 BX323046.2 HNRNPU BX323046.1 RNU6-947P DRC8
ENSG00000272195 KIF26B SCCPDH AHCTF1 ZNF669 ENSG00000227671 ENSG00000290683 ZNF496 SH3BP5L MIR3124 PGBD2 DIP2C LARP4B GTPBP4 AL359878.1 WDR37 IDI1 ADARB2 LOC124902532 PFKP PITRM1 AL450322.1 NET1 LOC105376380 ENSG00000228685
ENSG00000242147 ASB13 TASOR2 GDI2 AL596094.1 FBH1 ANKRD16 IL15RA PFKFB3 PFKFB3-AS1 LINC02649 LINC00707 ENSG00000285988 ENSG00000238266 LINC00706 ENSG00000285845 LOC105376387 SFMBT2 ITIH5 KIN ATP5F1C TAF3 GATA3 CELF2 USP6NL
ENSG00000289920 UPF2 AL512770.1 CAMK1D ENSG00000289395 CCDC3 OPTN ENSG00000289266 BEND7 ENSG00000227175 PRPF18 MIR4293 FAM107B CDNF HSPA14 MSANTD7 SUV39H2 ENSG00000272853 DCLRE1C MEIG1 ACBD7 RPP38 RPP38-DT NMT2 PTER
C1QL3 AL353576.1 RSU1 LOC105376435 TRDMT1 VIM ST8SIA6 HACD1 CACNB2 NSUN6 ARL5B PLXDC2 LOC124902388 NEBL ENSG00000231920 LINC02643 MIR1915 AL358780.1 MLLT10 DNAJC1 ENSG00000279631 COMMD3 COMMD3-BMI1 BMI1 AL158211.3
LOC124902392 PIP4K2A ARMC3 MSRB2 ENSG00000286924 C10orf67 C10orf67-AS1 OTUD1 AL512603.2 KIAA1217 AL356113.1 ARHGAP21 ENSG00000228667 PRTFDC1 AL512598.1 ENSG00000285859 ENKUR THNSL1 GPR158 GAD2 PDSS1 SELENOOLP ENSG00000279212 ABI1 FAM238C
ANKRD26 MASTL YME1L1 ACBD5 AL160291.1 ODAD2 MPP7 WAC ENSG00000254635 BAMBI ENSG00000271220 SVIL-AS1 LOC105376473 SVIL MIR7162 ENSG00000241621 MAP3K8 ENSG00000289874 ZNF438 AL359546.1 ZEB1-AS1 LOC124906892 ENSG00000289412 ARHGAP12 KIF5B
EPC1 EPC1-AS1 ENSG00000233825 ITGB1 ITGB1-DT NRP1 PARD3 CUL2 CREM AL392046.1 RNU7-77P CCNY ENSG00000271335 AL603824.1 ENSG00000288893 ZNF248 ENSG00000236514 ZNF25 ZNF25-DT ZNF33A ENSG00000290535 SEPTIN7P9 LINC00839 ZNF33B LOC105378268
ENSG00000259869 BMS1 CSGALNACT2 CSGALNACT2-DT RASGEF1A ENSG00000285712 FXYD4 HNRNPF SNORD3J ZNF487 ZNF239 ZNF485 CAP1P2 ZNF32 ENSG00000237590 DEPP1 CEP164P1 ALOX5 MARCHF8 ZFAND4 WASHC2C ENSG00000228702 ENSG00000290460 NCOA4 ENSG00000289636
GPRIN2 BMS1P1 ZNF488 ENSG00000254929 ENSG00000226964 MAPK8 ARHGAP22 ERCC6 SLC18A3 C10orf53 OGDHL ASAH2B AL589794.2 PRKG1 IPMK CISD1 UBE2D1 TFAM BICC1 PHYHIPL SLC16A9 CCDC6 CDK1 RHOBTB1 LOC107984236
LINC00845 TMEM26 TMEM26-AS1 ENSG00000289834 ARID5B RTKN2 ZNF365 ENSG00000285837 LOC283045 ADO JMJD1C JMJD1C-AS1 AC022387.2 CTNNA3 RPL21P92 SIRT1 HERC4 ATOH7 HNRNPH3 PBLD RUFY2 DNA2 CCAR1 STOX1 DDX50
KIFBP VPS26A HK1 NEUROG3 LOC101929021 FAM241B COL13A1 SAR1A PPA1 LRRC20 NODAL PALD1 PRF1 SGPL1 ENSG00000289738 PCBD1 LINC02622 AC073176.2 UNC5B-AS1 SLC29A3 CDH23 VSIR PSAP CHST3 ASCC1
ANAPC16 DDIT4 DDIT4-AS1 DNAJB12 MICU1 PLA2G12B P4HA1 NUDT13 ECD FAM149B1 ANXA7 PPP3CB PPP3CB-AS1 RNA5SP320 BMS1P4-AGAP5 GLUD1P3 BMS1P4 ENSG00000290737 POFUT4 ENSG00000279689 CHCHD1 ENSG00000288823 ZSWIM8 NDST2 ENSG00000272916
VCL ADK AP3M1 KAT6B DUSP29 SAMD8 VDAC2 AC010997.3 ZNF503-AS1 ZNF503 ZNF503-AS2 ENSG00000272692 AC010997.5 ENSG00000279814 AL589863.2 ENSG00000225652 KCNMA1 DLG5 ENSG00000233871 RPS24 AL731555.1 AC012560.1 ZMIZ1-AS1 PPIF ZCCHC24
ENSG00000235924 LINC00857 PRXL2A TSPAN14 CDHR1 CCSER2 MIR346 AL844892.2 WAPL WAPL-DT GLUD1 SHLD2 AL157893.2 NUTM2A-AS1 LINC00863 MINPP1 MIR4678 ENSG00000286445 AL138767.1 PAPSS2 ATAD1 CFL1P1 PTEN ENSG00000235150 STAMBPL1
FAS ACTA2 ENSG00000275693 LIPA PANK1 KIF20B AL157400.3 HTR7 RPP30 PCGF5 HECTD2 BTAF1 CPEB3 MARCHF5 HHEX EXOC6 CYP26A1 MYOF FRA10AC1 TBC1D12 HELLS PAWRP1 PDLIM1 SORBS1 ALDH18A1
TCTN3 CC2D2B ENTPD1-AS1 CCNJ TM9SF3 PIK3AP1 LCOR SLIT1 ARHGAP19 ARHGAP19-SLIT1 FRAT1 FRAT2 ENSG00000225850 RRP12 PGAM1 ZDHHC16 EXOSC1 MMS19 UBTD1 PI4K2A AVPI1 MARVELD1 ZFYVE27 SFRP5 GOLGA7B
GOLGA7B-DT CRTAC1 R3HCC1L HPS1 HPS1-AS1 ENSG00000289758 HPSE2 CNNM1 GOT1 GOT1-DT SLC25A28 ENSG00000260475 ENTPD7 AL133353.1 COX15 CUTC ENSG00000285932 DNMBP ERLIN1 CHUK ENSG00000227492 BLOC1S2 SCD ENSG00000231188 OLMALINC
ENSG00000289301 NDUFB8 ENSG00000255339 HIF1AN PAX2 SLF2 AL138762.1 SEMA4G AL133215.1 MRPL43 TWNK SFXN3 KAZALD1 KAZALD1-DT TLX1 TLX1NB LBX1-AS1 AL133387.1 AL133387.2 BTRC NPM3 OGA KCNIP2-AS1 KCNIP2 ARMH3
HPS6 LDB1 PPRC1 NOLC1 PITX3 PSD FBXL15 CUEDC2 C10orf95-AS1 SUFU TRIM8 ENSG00000272933 ARL3 SFXN2 ENSG00000166272 NT5C2 INA PCGF6 TAF5 PDCD11 ATP5MK CALHM2 CALHM1 AL121929.1 SH3PXD2A-AS1
SH3PXD2A STN1 ENSG00000289744 LOC102724351 SFR1 GSTO1 ITPRIP CFAP58 CFAP58-DT SORCS3 XPNPEP1 ADD3 ADD3-AS1 MXI1 LOC105378482 SMC3 RBM20 PDCD4 ENSG00000203497 SHOC2 BBIP1 ADRA2A GPAM TCF7L2 ENSG00000233547
CASP7 LOC124900297 ADRB1 CCDC186 MIR2110 AFAP1L2 ABLIM1 FHIP2A ATRNL1 PNLIPRP2 SPMIP5 HSPA12A-AS1 HSPA12A ENO4 SHTN1 AC023283.1 MIR3663HG PDZD8 EMX2 RAB11FIP2 CASC2 CACUL1 NANOS1 LINC03036 EIF3A
ENSG00000289126 DENND10 SFXN4 PRDX3 ENSG00000228485 MIR4681 RGS10 TIAL1 BAG3 INPP5F MCMBP SEC23IP ENSG00000223455 PLPP4 WDR11 WDR11-DT RN7SKP167 FGFR2 ATE1 ENSG00000226864 NSMCE4A TACC2 AC063960.1 AC063960.2 FAM24B
C10orf88B C10orf88 IKZF5 ACADSB HMX3 HMX2 CHST15 OAT NKX1-2 ENSG00000229455 FAM53B EEF1AKMT2 ENSG00000258539 AL731577.2 ENSG00000289280 CTBP2 RPS27P18 EDRF1 EDRF1-DT AL158835.2 BCCIP UROS FANK1 ADAM12 DOCK1
INSYN2A PTPRE AL390236.1 MKI67 AL355531.1 MIR4297 C10orf143 GLRX3 FP565171.1 PPP2R2D BNIP3 DPYSL4 STK32C LRRC27 PWWP2B ENSG00000226900 CFAP46 KNDC1 TUBGCP2 ZNF511 ZNF511-PRAP1 CALY PRAP1 ECHS1 PAOX
MTG1 SCART1 BET1L RIC8A MIR6743 SIRT3 PSMD13 IFITM1 PKP3 SIGIRR RNH1 LOC124906938 HRAS RASSF7 LMNTD2 DRD4 DEAF1 TMEM80 EPS8L2 AP006621.4 TALDO1 GATD1 SLC25A22 PANO1 PIDD1
RPLP2 PNPLA2 CRACR2B CD151 AP006621.1 AP006623.1 CHID1 AP2A2 LINC02688 ENSG00000285985 BRSK2 DUSP8 IFITM10 CTSD AC068580.1 ENSG00000230834 AC051649.1 PRR33 IGF2 AC132217.2 TSPAN32 C11orf21 CD81 KCNQ1 TRPM5
KCNQ1OT1 SLC67A1 PHLDA2 NAP1L4 OSBPL5 AC108448.1 MRGPRE TSSC2 FAM86GP ART5 RHOG STIM1 STIM1-AS1 AC090587.2 MIR4687 RRM1 TRIM21 ENSG00000291144 FHIP1B CNGA4 CCKBR SMPD1 APBB1 TRIM3 TAF10
ZNF215 AC087280.2 ZNF214 NLRP14 PPFIBP2 SYT9-AS1 NLRP10 TUB AC116456.1 LMO1 STK33 DENND2B AKIP1 C11orf16 TMEM9B ENSG00000254860 DENND5A TMEM41B IPO7 ZNF143 ZNF143-AS1 WEE1 ENSG00000289518 AC011092.3 SBF2
ENSG00000254554 AMPD3 CTR9 EIF4G2 GALNT18 USP47 AC124276.1 MICAL2 TEAD1 RASSF10 ENSG00000254670 BMAL1 ENSG00000290083 BTBD10 AC021269.3 FAR1 ENSG00000254791 RRAS2 PSMA1 PDE3B CYP2R1 CALCB C11orf58 PLEKHA7 NUCB2
NCR3LG1 AC124798.2 KCNJ11 ENSG00000255035 ABCC8 ENSG00000287898 OTOG KCNC1 SERGEF SAAL1 ENSG00000255254 HPS5 GTF2H1 LDHA LDHC TSG101 ENSG00000289499 SPTY2D1 TMEM86A PTPN5 ZDHHC13 E2F8 PCNAP4 PRMT3 ENSG00000171714
GAS2 SVIP AC006299.1 ANO3 ENSG00000254819 BBOX1 CCDC34 LIN7C BDNF-AS BDNF KIF18A METTL15 MPPED2 DNAJC24 DCDC1 PAX6 AL035078.3 WT1-AS WT1 ENSG00000278822 ENSG00000273677 EIF3M QSER1 DEPDC7 TCP11L1
CSTF3 CSTF3-DT HIPK3 KIAA1549L CD59 FBXO3 LINC02722 LMO2 CAPRIN1 LOC101929918 NAT10 CAT AL137224.1 CD44 CD44-DT SLC1A2 FJX1 TRIM44 LDLRAD3 PRR5L RAG1 TRAF6 ENSG00000280331 API5 TTC17
AC087276.2 AC068205.1 MIR670 HSD17B12 C11orf96 ACCS EXT2 ALX4 CD82 AC010768.2 LINC02704 TP53I11 AC103681.2 ENSG00000254427 ENSG00000255267 CHST1 SLC35C1 CRY2 MAPK8IP1 LARGE2 PHF21A AC116021.1 DGKZ MDK AMBRA1
ZNF408 ARHGAP1 CKAP5 LRP4-AS1 LRP4 CSTPP1 ARFGAP2 DDB2 NR1H3 MADD SPI1 MIR4487 SLC39A13 SLC39A13-AS1 PSMC3 AC090559.2 PTPMT1 KBTBD4 NDUFS3 FAM180B C1QTNF4 NUP160 ENSG00000254879 CNOT12 SSRP1
RTN4RL2 SLC43A1 SERPING1 MIR130AHG YPEL4 CLP1 ZDHHC5 MED19 TMX2 TMX2-CTNND1 SELENOH ENSG00000254732 LPXN ZFP91 ENSG00000255073 FAM111B ENSG00000289635 FAM111A FAM111A-DT LOC100422399 LINC02739 ENSG00000255139 OSBP PATL1 TMEM132A
ENSG00000256196 ENSG00000279549 VPS37C TKFC DDB1 CYB561A3 TMEM138 TMEM216 CPSF7 SDHAF2 ENSG00000256591 LOC105369329 AP003559.1 SYT7 LOC101927495 RPLP0P2 DAGLA TMEM258 FEN1 MIR611 FADS2 FADS1 FADS3 RAB3IL1 BEST1
FTH1 ENSG00000279491 INCENP AP002793.1 ASRGL1 AP003306.2 AP003064.1 AP001363.2 EEF1G ENSG00000289562 TUT1 ENSG00000255508 MTA2 ROM1 EML3 B3GAT3 GANAB SNORA57 CSKMT ENSG00000255432 C11orf98 LBHD1 UQCC3 UBXN1 BSCL2
TTC9C POLR2G TAF6L AP001160.2 TMEM179B AP001160.3 MIR6748 TMEM223 MIR6514 NXF1 STX5 STX5-DT TEX54 WDR74 SLC3A2 SNHG1 SNORD25 SNORD26 CHRM1 PLAAT2 PLAAT3 ATL3 RTN3 SPINDOC MARK2
RCOR2 NAA40 COX8A ENSG00000256100 FLRT1 AP000721.2 MACROD1 STIP1 ENSG00000289486 TRPT1 NUDT22 DNAJC4 VEGFB AP001453.1 FKBP2 LOC114841035 PPP1R14B PPP1R14B-AS1 BAD GPR137 KCNK4 KCNK4-CATSPERZ ESRRA PRDX5 TRMT112
CCDC88B MIR7155 RPS6KA4 LINC02724 NRXN2 RASGRP2 SF1 ENSG00000269038 MEN1 ATG2A ARL2 ARL2-SNX15 SNX15 CDCA5 ZFPL1 TM7SF2 AP003068.1 ZNHIT2 AP003068.3 SYVN1 CAPN1 CAPN1-AS1 POLA2 ENSG00000285816 AP000944.6
CDC42EP2 LOC105369344 TIGD3 ENSG00000289231 SLC25A45 NEAT1 ENSG00000278144 ENSG00000289883 MALAT1 AP000769.2 SCYL1 LTBP3 FAM89B ENSG00000290026 EHBP1L1 ENSG00000289339 KCNK7 MAP3K11 MIR4690 SIPA1 RELA KAT5 RNASEH2C AP5B1 CFL1
MUS81 EFEMP2 FIBP CCDC85B FOSL1 C11orf68 DRAP1 BANF1 EIF1AD GAL3ST3 PACS1 AP006287.2 KLC2 LOC124902694 RAB1B ENSG00000254762 CNIH2 ENSG00000245156 YIF1A TMEM151A AP001107.3 RIN1 SLC29A2 PELI3 ZDHHC24
ACTN3 RBM14 RBM14-RBM4 RBM4 RBM4B SPTBN2 TOP6BL RCE1 LRFN4 PC MIR3163 SYT12 MIR6860 KDM2A ANKRD13D SSH3 AP001885.2 POLD4 TBC1D10C RPS6KB2 ENSG00000255949 CORO1B TMEM134 PITPNM1 CDK2AP2
ENSG00000289343 ENSG00000231793 ACY3 FAM86C2P UNC93B1 ALDH3B1 NDUFS8 GLTC1 TCIRG1 MIR6753 AP002807.1 CHKA ENSG00000255236 KMT5B C11orf24 LOC105369363 PPP6R3 TESMIN MRGPRD AP003071.4 ENSG00000287725 MIR3164 MYEOV LINC02953 LINC02747
FGF19 AP007216.1 AP007216.2 ANO1 AP000879.2 FADD PPFIA1 ENSG00000289074 ENSG00000255329 CTTN ENSG00000246889 SHANK2 DHCR7 DHCR7-DT RNF121 XNDC1N XNDC1N-ZNF705EP-ALG1L9P MIR3165 NUMA1 LRRC51 LRTOMT FOLR3 FOLR1 INPPL1 RNU7-105P
PDE2A ENSG00000256007 ARAP1 STARD10 ENSG00000285693 FCHSD2 P2RY2 LOC124902709 AP002761.4 ARHGEF17 ARHGEF17-AS1 RELT FAM168A LOC100419713 RAB6A AP002770.1 MRPL48 PAAF1 COA4 AP003717.1 UCP2 AP003717.4 C2CD3 PPME1 P4HA3
P4HA3-AS1 PGM2L1 AP001372.1 AP001085.1 LIPT2 LIPT2-AS1 ENSG00000279353 MIR4696 RNF169 SPCS2 XRRA1 NEU3 ENSG00000255136 TPBGL ARRB1 GDPD5 SERPINH1 ENSG00000255326 DGAT2 DGAT2-DT AP003031.1 UVRAG ENSG00000255507 WNT11 THAP12
GVQW3 AP003119.1 TSKU TSKU-AS1 AP003119.3 CAPN5 PAK1 AP003680.1 AQP11 RSF1 AAMDC INTS4 ENSG00000254829 KCTD14 NDUFC2 NDUFC2-KCTD14 ALG8 KCTD21-AS1 USP35 KCTD21 NARS2 TENM4-AS1 MIR708 TENM4 PRCP
RAB30 RAB30-DT PCF11 ANKRD42 ANKRD42-DT DLG2 TMEM126B TMEM126A CREBZF SYTL2 PICALM EED ENSG00000288809 HIKESHI FZD4 FZD4-DT RAB38 CTSC LOC101929174 NOX4 FAT3 SLC36A4 CEP295 TAF1D BKGD
ENSG00000284057 ENSG00000250519 GPR83 FUT4 PIWIL4-AS1 AMOTL1 CWC15 KDM4D SRSF8 ENDOD1 SESN3 ENSG00000245552 FAM76B CEP57 CCDC82 JRKL ARHGAP42 ARHGAP42-AS1 PGR ENSG00000282728 YAP1 BIRC3 TMEM123 TMEM123-DT WTAPP1
DCUN1D5 PDGFD MSANTD4 AASDHPPT KBTBD3 GUCY1A2 ELMOD1 SLN SLC35F2 RAB39A CUL5 AP003307.1 POGLUT3 EXPH5 DDX10 RDX LOC124902752 FDX1 ARHGAP20 LAYN SIK2 PPP2R1B ALG9 CFAP68 FDXACB1
ENSG00000258529 C11orf52 DIXDC1 TIMM8B SDHD ENSG00000255292 ENSG00000214264 NCAM1 NCAM1-AS2 DRD2 USP28 ZBTB16 ENSG00000289230 NNMT RBM7 C11orf71 ENSG00000255663 CADM1 AP003174.1 AP000997.3 ENSG00000256717 ENSG00000279771 BUD13 BUD13-DT APOA1
SIK3 AP000936.1 PAFAH1B2 ENSG00000254678 SIDT2 BACE1 CEP164 AP000892.1 FXYD6 FXYD6-FXYD2 IL10RA TMPRSS4 SCN4B SCN2B MPZL3 AP001267.2 KMT2A TMEM25 TTC36-AS1 ENSG00000255239 BCL9L MIR4492 RN7SL688P ENSG00000254909 RPS25
TRAPPC4 ENSG00000283704 SLC37A4 HYOU1 HMBS DPAGT1 ENSG00000289124 C2CD2L HINFP ABCG4 NLRX1 CBL MCAM LOC124900316 USP2-AS1 USP2 ENSG00000289553 NECTIN1 ENSG00000254854 LOC124902771 LOC107984399 OAF TLCD5 ARHGEF12 GRIK4
LOC101929227 SC5D SORL1 SORL1-AS1 CRTAM JHY HSPA8 AP000926.2 AP001970.1 LOC124900305 GRAMD1B SCN3B ZNF202 ENSG00000290080 SPA17 SIAE NRGN ENSG00000255045 MSANTD2 MSANTD2-AS1 ROBO3 CCDC15 CCDC15-DT SLC37A2 TMEM218
ENSG00000289631 ENSG00000149557 STT3A CHEK1 ENSG00000288907 HYLS1 CDON RPUSD4 SIRAL1 FOXRED1 SRPRA TIRAP DCPS TIRAP-AS1 ST3GAL4 GSEC KIRREL3-AS3 ETS1 MIR6090 FLI1 KCNJ5 KCNJ5-AS1 ARHGAP32 BARX2 ENSG00000289223
NFRKB PRDM10 PRDM10-DT ZBTB44-DT ZBTB44 ADAMTS15 IGSF9B LINC02730 LINC02731 AP000911.1 JAM3 VPS26B NCAPD3 ACAD8 THYN1 B3GAT1 B3GAT1-DT AP001999.3 ENSG00000256263 IQSEC3 ENSG00000256540 AC007406.1 SLC6A12-AS1 SLC6A12 LOC102723544
SLC6A13 AC007406.5 KDM5A CCDC77 B4GALNT3 LOC105369595 NINJ2 NINJ2-AS1 WNK1 RNU4ATAC16P RAD52 ERC1 AC004803.1 WNT5B FBXL14 LRTM2 CACNA2D4 DCP1B AC005342.1 ENSG00000151067 AC005414.1 ENSG00000256902 FKBP4 ITFG2-AS1 NRIP2
FOXM1 RHNO1 TULP3 TEAD4 TSPAN9 ENSG00000291189 ENSG00000257048 THCAT155 CRACR2A ENSG00000283138 PARP11 CCND2 ENSG00000285901 TIGAR ENSG00000272921 KCNA6 KCNA6-AS1 KCNA1 AC005906.2 AC006063.4 VWF CD9 TNFRSF1A SCNN1A AC005840.2
NCAPD2 MRPL51 GAPDH IFFO1 CHD4 ENSG00000285238 ING4 AC125494.1 ZNF384 ENSG00000289303 PIANP RNU6-781P COPS7A ENSG00000288814 AC125494.2 MLF2 GPR162 P3H3 USP5 TPI1 LRRC23 ENSG00000111671 RPL13P5 DSTNP2 ENO2
